Set: JiyoyeP-2003
Species: Homo sapiens
Database: Harmonizome dataset GDSC Cell Line Gene Expression Profiles
Set type: cell line
Association: gene-cell line associations by differential expression of gene across cell lines
Measurement: gene expression by microarray

High expression (183):
NCR2 TYK2 AKAP13 BATF CD80 BTBD7 TLK1 CCL22 ZBTB32 TFEC ATXN2L CRLF2 MTARC2 STAG3 CAMP DNASE1L3 GGTLC2 CR2 NECTIN1 IL18RAP TNFRSF1B IGKC HLA-DMB PITPNM1 IL10
GRB2 DTNB CD27 IL21R TREML2 IPCEF1 CASQ1 DSG1 NME8 LGMN CNR2 HLA-DQB1 ZNF267 CLEC7A EEIG1 PPP4R3A CINP BTN2A2 RS1 MFN1 UGT2B17 ELK4 JADE3 PIEZO2 PASK
RREB1 GZMH VOPP1 CCL17 CXCL13 PLAC4 ZNF197 PRR5 HLA-DQA1 TBX21 SERPINB9 ERO1B TNFAIP3 MBD2 KCNN3 ICAM1 HLA-DOA RGS1 TRAF3IP3 EEA1 FLJ21369 TFEB HLA-DRB1 ADAMDEC1 CCR7
FGR AQP7 IGLV6-57 TNFRSF9 PRP4K CXCR5 CIITA LARGE1 FCMR ADORA2A POMC HTRA2 CD2 ARID5A HLA-DOB ITIH1 UGT2B15 ARID3A ZNF672 CHI3L2 CD53 RUNX3 PPM1A FBRS HLA-DPB1
LTA ARID3B CACNG5 PPP4R4 CAMK4 TRNAU1AP CD40 ERH CBX5 RNASE6 GNG7 RHBDD3 P2RY10 CEPT1 HLA-DQB2 SIT1 CDC42SE2 IL2RA TRAF1 DAPP1 CLPP ZDHHC18 PLCG2 SLAMF7 CORT
P2RX2 ICOSLG CD300A TNFRSF13B EBI3 VAMP1 PCNX1 RBPJ ZNF318 IKZF4 IL10RB POU2F2 CYTIP CD74 SIPA1L1 ETV6 PRF1 HSD17B7 TAOK1 LGTN FCER2 KLHL11 BUB1 GNAT3 RAP1A
ABTB2 YJU2 ALDOC BCL7A PPP6R1 RORA GSTA3 TNFSF8 TNFRSF8 YY1 BIRC3 KCNMB2 DDX6 OR11A1 LAPTM5 CD70 ZNF35 COX17 HLA-DMA ICAM3 CD83 MYOC TRAF3 LYN FGD2
CD84 CLEC1A KRT33B PIP4K2A ZSCAN12 CPEB3 ZNF189 STAP1

Low expression (127):
INPP5F, TXNRD2, RHEB, CDC42BPB, PDE3B, PDLIM2, FJX1, QDPR, ZNF302, CASKIN2, NDRG2, FBXL7, MICALL2, STEAP1, ADNP2, NARS2, SIGMAR1, ZNF358, HOXB9, CRY1, PFN2, QTGAL, PCGF3, ASB13, GSDME,
PPP1R3C, ADAM21, ZCCHC4, SERPINH1, MTCL1, EXOC4, WWC2, ENPP1, SVIL, CCN3, PRKCI, RTN4, CTPS2, SLCO2B1, PHKA1, ABCC5, MSX1, PEPD, HPCAL1, PAPPA, NDUFB2, MYH15, MXRA7, PTPN14, EPHX1,
MVB12B, ZNF84, GAS2L1, IFT56, BTBD8, ARHGEF11, SCARB2, FZD7, CECR7, YES1, CACNB3, USP27X, FOSL2, SLC1A2, GSTM3, LGR4, SOX1, CYP3A4, ADARB1, FLJ42627, ANKMY2, SPRED2, PDGFD, PCTP, KLF2,
TEAD4, EIF4EBP1, LTBP3, SCARA3, CCR9, EPB41L4B, PDE8A, MAP3K6, VAV3, CLCA1, DLX2, AGAP1, MED13L, LOC157562, ADRB2, CD151, S100A2, HACD1, MAPK10, UBE3C, SEMA4C, RFK, CSNK1A1, CDK5, LRP12,
BZW2, SERPINB8, CALU, PCLO, TXNRD1, ITGB1, PTS, TPM2, ADCY9, ITM2B, MAGI2, CD207, STK39, RRP15, ROCK2, PLA2R1, NID1, GOLM1, KIF13A, ALDH7A1, RHOB, CIDEB, ITSN1, POGLUT2, ZNF235,
FKBP10, SLC22A5
